Organism: Homo sapiens
Source: Harmonizome dataset COSMIC Cell Line Gene CNV Profiles
Set type: cell line
Association: gene-cell line associations by copy number variation of gene across cell lines
Measurement: copy number variation by microarray

Low copy number (9):
TRAV20, TRD, MTRNR2L6, PRSS1, TRA, TRGC2, TRAC, TRDC, TARP

Gene set: L-540
